Organism: Caenorhabditis elegans
Source: WormBase phenotype annotations

Genes whose perturbation gives this phenotype (1):
- air-1 (Aurora kinase): (RNAi) WBPaper00003325

Phenotype: parental chromosome mixing defective
Parental chromosomes fail to undergo appropriate mixing upon pronuclear fusion resulting in a zygotic nucleus in which parental genomes remain segregated.
Identifier: WBPhenotype:0001895
Parent terms: is a nucleus defective early emb
